Organism: Homo sapiens
Source: Harmonizome dataset GeneSigDB Published Gene Signatures
Set type: PubMedID
Association: gene-PubMedID associations by PubMedID of publication reporting gene signature
Measurement: association by data aggregation

Genes (21):
SIN3A, RBBP4, KMT2A, SIRT1, HDAC6, HDAC3, HDAC4, SIRT3, HDAC1, SIRT5, SIRT6, SIRT4, HDAC8, HDAC2, HDAC5, SIRT2, HDAC9, HDAC11, HDAC10, RBBP7, SIRT7

Gene list: 16121216-TableS2
Study: PMID:16121216
Link: http://genesigdb.org/genesigdb/signaturedetail.jsp?signatureId=16121216-TableS2
